# PMC5752532-oncotarget-08-109436-s004.xlsx-Cancer Vs Normal-up-Measles

Organism: Homo sapiens
Source: Enrichr library Rummagene signatures
Set type: gene sets mined from supplementary tables of open-access papers
Resource: https://rummagene.com/

Labelled up (18):
TBK1, IFIH1, TLR2, STAT5A, EIF2AK2, TNFSF10, IRF9, PIK3CD, TNFRSF10A, IFNGR1, EIF2AK1, CHUK, IRAK1, CCNE1, TNFRSF10B, EIF2S1, TNFRSF10D, TNFRSF10C

Study: PMC5752532
